SOD1
Homo sapiens, Harmonizome dataset MSigDB Cancer Gene Co-expression Modules

superoxide dismutase 1, soluble. The protein encoded by this gene binds copper and zinc ions and is one of two isozymes responsible for destroying free superoxide radicals in the body. The encoded isozyme is a soluble cytoplasmic protein, acting as a homodimer to convert naturally-occuring but harmful superoxide radicals to molecular oxygen and hydrogen peroxide. The other isozyme is a mitochondrial protein. Mutations in this gene have been implicated as causes of familial amyotrophic lateral sclerosis. Rare transcript variants have been reported for this gene. [provided by RefSeq, Jul 2008] (NCBI Entrez Gene Database, 6647)

Link: http://www.broadinstitute.org/gsea/msigdb/cards/MORF_SOD1
Set type: co-expressed gene
Association: gene-gene associations by co-expression of genes across collections of microarray samples
Measurement: gene expression by microarray or RNA-seq

Genes (277):
ACLY, ACOT13, ACOT7, AFG3L2, AHSA1, AIMP2, AKR7A2, ALG8, ANAPC5, ANP32B, AP2M1, AP2S1, ARF3, ATIC, ATOX1, ATP5F1D, ATP5MC1, ATP5MC3, ATP5MF, ATP5PD, ATP5PF, ATP5PO, ATXN10, BANF1, BCAP31,
BUB3, BZW1, C1QBP, C6orf62, CALM3, CANX, CBX3, CCNB1, CCT2, CCT3, CCT5, CCT7, CDC123, CDC23, CDK4, CFDP1, CHERP, CLNS1A, CNBP, CNIH1, COA1, COPS5, COX4I1, COX5A, COX6A1,
COX6C, COX7B, CS, CSNK2B, CTDNEP1, CYC1, CYCS, DAP, DARS1, DCTN2, DDX1, DDX49, DEK, DGUOK, DHX16, DLD, DOCK3, DRG1, DYNLL1, EBAG9, EEF1E1, EI24, EIF2B4, EIF3B, EIF3C,
EIF3I, EIF4E2, EIF4H, ELOC, ENSA, ERH, ETFA, FAM120A, FAM20B, FBL, FBXW11, FDPS, FEN1, FIBP, FUS, G3BP1, G3BP2, GANAB, GATD3, GGCT, GLO1, GPAA1, GPN1, GSPT1, H2AZ1,
HADHB, HAT1, HAX1, HCCS, HDAC2, HMGN1, HNRNPA2B1, HNRNPA3, HNRNPAB, HNRNPC, HNRNPU, HSBP1, HSP90AA1, HSPA4, HSPA8, HSPA9, HSPD1, HSPE1, HUWE1, IFRD1, ILF2, ILF3, KARS1, KHDRBS1, KIF2A,
KPNA2, LARP1, LRPPRC, LSM2, LSM3, LSM4, LSS, LYPLA1, MAGOH, MAML1, MAP2K2, MDH1, METAP1, MFAP1, MORF4L2, MPV17, MRPL3, MRPL9, MRPS18B, MSH2, MTA1, MTDH, MTHFD1, MYL12B, NDUFAB1,
NDUFB3, NDUFC1, NDUFS1, NDUFS2, NDUFS3, NDUFS5, NDUFS8, NDUFV1, NDUFV2, NEDD8, NHP2, NME1, NONO, NSDHL, NUDC, PARK7, PCLAF, PCNA, PDCD6, PDHB, PGRMC1, PHB2, POLE3, POLR2I, POP5,
PPM1G, PPP1CA, PPP1R7, PPP2R1A, PRDX3, PRDX4, PRKAR1A, PRMT1, PRPF31, PRPS2, PSMA2, PSMA3, PSMA4, PSMB1, PSMB2, PSMB4, PSMB6, PSMB7, PSMC1, PSMD7, PSMD8, PSMD9, PTGES3, PTPN11, PUF60,
RAC1, RAD21, RAD23A, RAD23B, RAN, RARS1, RBMX, RHEB, RPA1, RTN4, RUVBL2, SART3, SCAMP3, SDHA, SEC13, SEC61G, SEM1, SET, SF3B2, SKP1, SLC25A3, SLC3A2, SLC4A2, SMARCD2, SMG7,
SNRNP200, SNRPA, SNRPA1, SNRPE, SNRPG, SOD1, SPCS2, SRP9, SRSF1, SRSF9, SSB, SSBP1, STARD7, STOML2, SUMO1, SYPL1, TAF11, TARDBP, TARS1, TBCA, TBL3, TECR, TMBIM6, TMED2, TMEM106C,
TMEM147, TOMM70, TPGS2, TRAPPC3, TRIM28, TUFM, U2AF1, UBA2, UBAP2L, UBE2E1, UBE2L3, UNG, UQCRB, UQCRC2, UQCRH, UTP18, VBP1, VDAC1, VDAC2, VPS26A, XPO7, XPOT, YWHAB, YWHAE, YWHAQ,
ZNRD2, ZZZ3
